Organism: Homo sapiens
Source: miEAA, NPInter mature

microRNAs (1):
- hsa-miR-106a-3p

microRNA set: RP11-181C3.2
